# CTCF pathway

Organism: Homo sapiens
Source: Enrichr library BioPlanet 2019
Set type: genes taking part in a curated pathway
Resource: https://tripod.nih.gov/bioplanet/

Genes (27):
BCR CD79A CD79B CDKN1B CDKN2A CTCF MDM2 MTOR MYC PIK3CA PIK3CG PIK3R1 PPP2CA PPP2R5D PTEN RPS6KB1 SMAD1 SMAD4 SMAD5 SMAD6 TGFB1 TGFB2 TGFB3 TGFBR1 TGFBR2
TGFBR3 TP53
